GO0019870 potassium channel inhibitor activity
Mus musculus, miEAA, miRWalk GO mature

microRNAs (14):
mmu-let-7b-5p mmu-miR-136-5p mmu-miR-149-5p mmu-miR-17-5p mmu-miR-19b-3p mmu-miR-26a-5p mmu-miR-297a-5p mmu-miR-301b-3p mmu-miR-324-3p mmu-miR-34b-5p mmu-miR-362-5p mmu-miR-425-5p mmu-miR-541-5p mmu-miR-9-5p
